# PON1

Organism: Homo sapiens
Source: Harmonizome dataset Pathway Commons Protein-Protein Interactions
Set type: interacting protein
Association: protein-protein associations from low-throughput or high-throughput protein-protein interaction data
Measurement: association by data aggregation

paraoxonase 1. The enzyme encoded by this gene is an arylesterase that mainly hydrolyzes paroxon to produce p-nitrophenol. Paroxon is an organophosphorus anticholinesterase compound that is produced in vivo by oxidation of the insecticide parathion. Polymorphisms in this gene are a risk factor in coronary artery disease. The gene is found in a cluster of three related paraoxonase genes at 7q21.3. [provided by RefSeq, Oct 2008] (NCBI Entrez Gene Database, 5444)

Genes (73):
APOC3, TTR, C4BPA, ITIH4, APOA1, IGHG2, C1S, TRIM33, HRG, C6, CP, SUMO4, SERPINA1, FGB, A1BG, IGLL5, APOA4, APOM, CD5L, COL6A6, C4BPB, SAA4, ORM2, CFH, OPTN,
VTN, A2M, SPTLC2, UBE2L3, FN1, DUOX1, ITIH2, EPYC, FGA, AHSG, C9, CLU, ALB, APOE, HP, LBP, ASPM, APCS, KIRREL1, KIAA0753, IGLC2, AMBP, SERPIND1, FGG, CFB,
APOC1, ONECUT1, DNA2, C1R, PON3, APOC2, IGFALS, PLG, F2, APOA2, HPR, SHBG, KLC1, KNG1, PROS1, HNF4A, LUM, ITIH1, C3, C4A, SAA2, GC, GCC2

Link: http://www.ncbi.nlm.nih.gov/gene/5444
